Organism: Homo sapiens
Source: GeneSigDB
Tissue: Breast
Study organism: Human
Platform: affy_U133Plus2
Source paper: PMID 18056454, Table11

Genes (28):
- AREG (amphiregulin)
- ARTN (artemin)
- CDC25A (cell division cycle 25A)
- CDK5R1 (cyclin dependent kinase 5 regulatory subunit 1)
- CDKN1B (cyclin dependent kinase inhibitor 1B)
- CDKN1C (cyclin dependent kinase inhibitor 1C)
- CENPF (centromere protein F)
- CEP43 (centrosomal protein 43)
- CXCL1 (C-X-C motif chemokine ligand 1)
- DNAJA2 (DnaJ heat shock protein family (Hsp40) member A2)
- EDN1 (endothelin 1)
- EID2 (EP300 interacting inhibitor of differentiation 2)
- ELF4 (E74 like ETS transcription factor 4)
- INSYN2B (inhibitory synaptic factor family member 2B)
- LAMP3 (lysosome associated membrane protein 3)
- MXI1 (MAX interactor 1, dimerization protein)
- NAMPT (nicotinamide phosphoribosyltransferase)
- NASP (nuclear autoantigenic sperm protein)
- NF1 (neurofibromin 1)
- OSMR (oncostatin M receptor)
- PAFAH1B1 (platelet activating factor acetylhydrolase 1b regulatory subunit 1)
- RDH11 (retinol dehydrogenase 11)
- SIPA1L2 (signal induced proliferation associated 1 like 2)
- SKP2 (S-phase kinase associated protein 2)
- SMAD1 (SMAD family member 1)
- SPESP1 (sperm equatorial segment protein 1)
- SSR1 (signal sequence receptor subunit 1)
- TGFB1 (transforming growth factor beta 1)

Signature: Breast_Mori07_33genes
Table 1. Genes that are involved in proliferation and contained on the Affymetrix Human Genome U133 Plus 2.0 Array  which are differentially expressed following siRNA-chk–mediated Chk down-regulation in MDA-MB-231 breast cancer cells Abbreviation: t-SNARE  target soluble N-ethylmaleimide–sensitive factor adaptor protein receptor
